microRNA set: attachment of spindle microtubules to kinetochore (GO:0008608)
Species: Homo sapiens
Database: miEAA, GO Annotations indirect mature

microRNAs (363):
hsa-let-7a-5p, hsa-let-7b-5p, hsa-let-7d-5p, hsa-let-7e-5p, hsa-let-7f-2-3p, hsa-let-7i-5p, hsa-miR-1-3p, hsa-miR-101-3p, hsa-miR-103a-3p, hsa-miR-106a-3p, hsa-miR-107, hsa-miR-1179, hsa-miR-1185-1-3p, hsa-miR-1185-2-3p, hsa-miR-1206, hsa-miR-1207-3p, hsa-miR-122-5p, hsa-miR-1224-3p, hsa-miR-1229-3p, hsa-miR-1233-5p, hsa-miR-124-3p, hsa-miR-1247-3p, hsa-miR-1255a, hsa-miR-1255b-2-3p, hsa-miR-1255b-5p,
hsa-miR-125b-5p, hsa-miR-1260a, hsa-miR-1260b, hsa-miR-127-5p, hsa-miR-1271-3p, hsa-miR-1276, hsa-miR-1281, hsa-miR-1303, hsa-miR-1304-3p, hsa-miR-1306-5p, hsa-miR-1307-3p, hsa-miR-132-3p, hsa-miR-1323, hsa-miR-1343-3p, hsa-miR-135b-3p, hsa-miR-140-3p, hsa-miR-142-3p, hsa-miR-143-5p, hsa-miR-144-3p, hsa-miR-148a-3p, hsa-miR-148b-3p, hsa-miR-148b-5p, hsa-miR-150-5p, hsa-miR-155-5p, hsa-miR-16-5p,
hsa-miR-183-5p, hsa-miR-186-3p, hsa-miR-186-5p, hsa-miR-188-3p, hsa-miR-188-5p, hsa-miR-191-5p, hsa-miR-192-5p, hsa-miR-193b-3p, hsa-miR-1976, hsa-miR-2053, hsa-miR-21-5p, hsa-miR-212-3p, hsa-miR-214-5p, hsa-miR-215-3p, hsa-miR-215-5p, hsa-miR-221-3p, hsa-miR-224-5p, hsa-miR-2276-3p, hsa-miR-24-3p, hsa-miR-25-5p, hsa-miR-26a-5p, hsa-miR-26b-5p, hsa-miR-27a-3p, hsa-miR-27b-3p, hsa-miR-299-3p,
hsa-miR-29b-2-5p, hsa-miR-302b-5p, hsa-miR-302c-5p, hsa-miR-302d-5p, hsa-miR-30a-5p, hsa-miR-30b-5p, hsa-miR-30c-5p, hsa-miR-30d-5p, hsa-miR-30e-5p, hsa-miR-3116, hsa-miR-3120-5p, hsa-miR-3121-5p, hsa-miR-3129-3p, hsa-miR-3135b, hsa-miR-3156-3p, hsa-miR-3156-5p, hsa-miR-3160-3p, hsa-miR-3168, hsa-miR-3185, hsa-miR-323b-3p, hsa-miR-324-5p, hsa-miR-329-3p, hsa-miR-330-3p, hsa-miR-331-3p, hsa-miR-335-3p,
hsa-miR-33a-3p, hsa-miR-340-3p, hsa-miR-34c-3p, hsa-miR-3606-3p, hsa-miR-361-5p, hsa-miR-3612, hsa-miR-3613-3p, hsa-miR-3616-5p, hsa-miR-362-3p, hsa-miR-3652, hsa-miR-3663-5p, hsa-miR-3664-3p, hsa-miR-3664-5p, hsa-miR-3670, hsa-miR-3672, hsa-miR-3674, hsa-miR-3675-3p, hsa-miR-369-3p, hsa-miR-371a-5p, hsa-miR-371b-5p, hsa-miR-372-5p, hsa-miR-373-5p, hsa-miR-374a-5p, hsa-miR-374b-5p, hsa-miR-374c-5p,
hsa-miR-377-3p, hsa-miR-378a-5p, hsa-miR-383-3p, hsa-miR-3910, hsa-miR-3914, hsa-miR-3929, hsa-miR-3934-5p, hsa-miR-409-3p, hsa-miR-4252, hsa-miR-4263, hsa-miR-4279, hsa-miR-4284, hsa-miR-4292, hsa-miR-4315, hsa-miR-4327, hsa-miR-4329, hsa-miR-4422, hsa-miR-4430, hsa-miR-4433a-3p, hsa-miR-4443, hsa-miR-4476, hsa-miR-4477b, hsa-miR-4478, hsa-miR-4485-5p, hsa-miR-4486,
hsa-miR-4487, hsa-miR-4491, hsa-miR-4524a-3p, hsa-miR-4524b-3p, hsa-miR-4535, hsa-miR-4539, hsa-miR-455-3p, hsa-miR-4638-5p, hsa-miR-4648, hsa-miR-4649-3p, hsa-miR-4649-5p, hsa-miR-4654, hsa-miR-4657, hsa-miR-4677-3p, hsa-miR-4679, hsa-miR-4683, hsa-miR-4684-5p, hsa-miR-4695-5p, hsa-miR-4722-3p, hsa-miR-4722-5p, hsa-miR-4724-5p, hsa-miR-4738-3p, hsa-miR-4747-5p, hsa-miR-4762-5p, hsa-miR-4768-3p,
hsa-miR-4768-5p, hsa-miR-4769-5p, hsa-miR-4772-3p, hsa-miR-4774-5p, hsa-miR-4786-3p, hsa-miR-4790-5p, hsa-miR-4797-5p, hsa-miR-4799-5p, hsa-miR-4800-5p, hsa-miR-485-5p, hsa-miR-492, hsa-miR-497-3p, hsa-miR-5003-3p, hsa-miR-500b-3p, hsa-miR-504-3p, hsa-miR-513a-3p, hsa-miR-513a-5p, hsa-miR-513c-3p, hsa-miR-515-5p, hsa-miR-5193, hsa-miR-5196-5p, hsa-miR-519d-5p, hsa-miR-519e-5p, hsa-miR-520d-5p, hsa-miR-524-5p,
hsa-miR-548a-3p, hsa-miR-548a-5p, hsa-miR-548ab, hsa-miR-548ac, hsa-miR-548ad-5p, hsa-miR-548ae-3p, hsa-miR-548ae-5p, hsa-miR-548ah-3p, hsa-miR-548aj-3p, hsa-miR-548ak, hsa-miR-548am-3p, hsa-miR-548am-5p, hsa-miR-548an, hsa-miR-548ao-5p, hsa-miR-548ap-5p, hsa-miR-548aq-3p, hsa-miR-548aq-5p, hsa-miR-548ar-3p, hsa-miR-548ar-5p, hsa-miR-548as-5p, hsa-miR-548au-5p, hsa-miR-548av-3p, hsa-miR-548av-5p, hsa-miR-548ax, hsa-miR-548ay-5p,
hsa-miR-548az-3p, hsa-miR-548b-5p, hsa-miR-548bb-3p, hsa-miR-548bb-5p, hsa-miR-548c-3p, hsa-miR-548c-5p, hsa-miR-548d-3p, hsa-miR-548d-5p, hsa-miR-548e-3p, hsa-miR-548f-3p, hsa-miR-548g-3p, hsa-miR-548h-3p, hsa-miR-548h-5p, hsa-miR-548i, hsa-miR-548j-3p, hsa-miR-548j-5p, hsa-miR-548k, hsa-miR-548l, hsa-miR-548o-3p, hsa-miR-548o-5p, hsa-miR-548w, hsa-miR-548x-3p, hsa-miR-548y, hsa-miR-548z, hsa-miR-550a-3-5p,
hsa-miR-550a-5p, hsa-miR-550b-2-5p, hsa-miR-551b-5p, hsa-miR-552-3p, hsa-miR-552-5p, hsa-miR-558, hsa-miR-5582-3p, hsa-miR-5583-5p, hsa-miR-5584-3p, hsa-miR-5585-5p, hsa-miR-5586-3p, hsa-miR-5589-5p, hsa-miR-559, hsa-miR-5683, hsa-miR-5690, hsa-miR-5692b, hsa-miR-5692c, hsa-miR-5695, hsa-miR-5698, hsa-miR-573, hsa-miR-576-5p, hsa-miR-587, hsa-miR-593-5p, hsa-miR-605-5p, hsa-miR-615-3p,
hsa-miR-616-5p, hsa-miR-627-3p, hsa-miR-629-3p, hsa-miR-633, hsa-miR-6499-3p, hsa-miR-650, hsa-miR-6504-3p, hsa-miR-6507-3p, hsa-miR-651-3p, hsa-miR-6511a-3p, hsa-miR-6511b-3p, hsa-miR-6512-3p, hsa-miR-6514-3p, hsa-miR-6515-5p, hsa-miR-6516-3p, hsa-miR-6516-5p, hsa-miR-652-3p, hsa-miR-655-3p, hsa-miR-656-3p, hsa-miR-659-5p, hsa-miR-661, hsa-miR-665, hsa-miR-6720-5p, hsa-miR-6727-3p, hsa-miR-6729-5p,
hsa-miR-6734-3p, hsa-miR-6741-3p, hsa-miR-6746-5p, hsa-miR-6747-3p, hsa-miR-6771-5p, hsa-miR-6773-3p, hsa-miR-6778-3p, hsa-miR-6778-5p, hsa-miR-6783-3p, hsa-miR-6784-3p, hsa-miR-6791-5p, hsa-miR-6800-5p, hsa-miR-6802-5p, hsa-miR-6807-5p, hsa-miR-6809-3p, hsa-miR-6811-3p, hsa-miR-6814-5p, hsa-miR-6815-5p, hsa-miR-6827-3p, hsa-miR-6828-5p, hsa-miR-6833-3p, hsa-miR-6834-3p, hsa-miR-6840-3p, hsa-miR-6843-3p, hsa-miR-6848-3p,
hsa-miR-6849-3p, hsa-miR-6861-3p, hsa-miR-6862-3p, hsa-miR-6864-3p, hsa-miR-6865-5p, hsa-miR-6866-3p, hsa-miR-6873-3p, hsa-miR-6874-3p, hsa-miR-6876-5p, hsa-miR-6879-3p, hsa-miR-6884-5p, hsa-miR-6888-3p, hsa-miR-6889-3p, hsa-miR-6890-3p, hsa-miR-7151-3p, hsa-miR-7156-3p, hsa-miR-7158-3p, hsa-miR-7160-5p, hsa-miR-744-3p, hsa-miR-759, hsa-miR-767-5p, hsa-miR-7843-3p, hsa-miR-7977, hsa-miR-802, hsa-miR-8054,
hsa-miR-8065, hsa-miR-8068, hsa-miR-8071, hsa-miR-8084, hsa-miR-8485, hsa-miR-873-3p, hsa-miR-877-3p, hsa-miR-885-5p, hsa-miR-891a-3p, hsa-miR-891b, hsa-miR-92a-3p, hsa-miR-92b-3p, hsa-miR-939-3p
